GO term: protein serine kinase activity
Species: Xenopus tropicalis
Database: Gene Ontology annotations
Description: Catalysis of the reactions: ATP + protein serine = ADP + protein serine phosphate.
Identifier: GO:0106310
Synonyms: protein-serine kinase activity
Parent terms: is a protein kinase activity
Aspect: molecular function
Evidence codes: IEA electronic annotation

Genes annotated directly: enables, IEA (26):
aurkb, cdk12, cdk14, cdk8, cdk9, csnk1d, dstyk, dyrk1a, hunk, mapk10, mapk8, mastl, melk, mknk1, mknk2, nlk.2, pim1, pim3, plk1, plk4, prkcb, sgk1, stk10, stk4, stk40,
tlk2
